hypoxanthine salvage
Escherichia coli K-12, Gene Ontology annotations

Any process that generates hypoxanthine, 6-hydroxy purine, from derivatives of it without de novo synthesis.

Identifier: GO:0043103
Parent terms: is a purine nucleobase salvage; is a hypoxanthine biosynthetic process
Aspect: biological process
Evidence codes: IBA biological aspect of ancestor; IGI genetic interaction

Genes annotated directly (1):
- add (adenosine deaminase): acts upstream of or within, IGI with guaA PMID:1998686 | involved in, IBA
